# fumarylacetoacetase activity

Organism: Bos taurus
Source: Gene Ontology annotations
Aspect: molecular function
Evidence codes: IBA biological aspect of ancestor; IEA electronic annotation; ISS sequence or structural similarity

Catalysis of the reaction: 4-fumarylacetoacetate + H2O = acetoacetate + fumarate + H+.

Genes annotated directly (2):
- BTBD9 (BTB domain containing 9): enables, ISS
- FAH (fumarylacetoacetate hydrolase): enables, IEA; IBA

Identifier: GO:0004334
Parent terms: is a hydrolase activity, acting on carbon-carbon bonds, in ketonic substances
